positive regulation of fibroblast growth factor receptor signaling pathway
Rattus norvegicus, Gene Ontology annotations

Any process that activates or increases the frequency, rate or extent of fibroblast growth factor receptor signaling pathway activity.

Identifier: GO:0045743
Synonyms: positive regulation of FGF receptor signaling pathway; positive regulation of FGF receptor signalling pathway; positive regulation of FGFR signaling pathway; up regulation of fibroblast growth factor receptor signaling pathway; up-regulation of fibroblast growth factor receptor signaling pathway; upregulation of fibroblast growth factor receptor signaling pathway
Parent terms: is a positive regulation of signal transduction; is a regulation of fibroblast growth factor receptor signaling pathway
Regulates: positively regulates fibroblast growth factor receptor signaling pathway
Aspect: biological process
Evidence codes: IBA biological aspect of ancestor; IEA electronic annotation; ISO sequence orthology; ISS sequence or structural similarity

Genes annotated directly (6):
- Prkd2 (protein kinase D2): involved in, ISS; IEA; ISO
- Smoc2 (SPARC related modular calcium binding 2): involved in, IEA; ISO
- Dstyk (dual serine/threonine and tyrosine protein kinase): involved in, ISS; IBA; ISO
- Itgb1 (integrin subunit beta 1): involved in, ISO
- Mir146a (microRNA 146a): involved in, ISO
- Nrxn1 (neurexin 1): involved in, ISO

Genes annotated directly: acts upstream of or within, ISO (4):
- Fgfbp1 (fibroblast growth factor binding protein 1)
- Pdgfb (platelet derived growth factor subunit B)
- Fgfbp3 (fibroblast growth factor binding protein 3)
- Ctnnb1 (catenin beta 1)
